# Zfp410 (zinc finger protein 410)

Organism: Mus musculus
Source: DoRothEA, low-confidence levels D and E
Confidence scale: A (highest, curated) to E (lowest, predicted from motifs or co-expression)

Confidence E, positive mode of regulation (547):
2310011J03Rik, 2310022A10Rik, 4930524B15Rik, 4933402J07Rik, Aak1, Aarsd1, Abca9, Abcc10, Abhd18, Acad8, Acot11, Acox2, Acsm1, Adam32, Adamts14, Adamts6, Adgrf1, Adgrg3, Adgrg7, Agbl3, Ago3, Akap6, Akt2, Alcam, Als2,
Amfr, Ankhd1, Ankrd13c, Ankrd52, Ankrd55, Arf4, Arih1, Ark2n, Arl5b, Arpp21, Arr3, Atm, Atp5f1a, Atp6v1e1, Atxn7, AU040320, AW549877, B4galt3, Banp, Bbs1, Bbs9, BC004004, Bcar1, Bccip, Bclaf1,
Bicra, Bltp1, Bnip3l, Bod1, Btbd8, C1qtnf7, C5ar2, Caprin2, Casp8, Cast, Catsperb, Cavin3, Cbx6, Cbx8, Ccdc12, Ccdc69, Ccdc88c, Ccl6, Ccl9, Ccnk, Ccnt1, Ccr7, Cd44, Cd5l, Cd80,
Cd93, Cdc16, Cdc42bpa, Cdc6, Cdh2, Ceacam19, Cep170, Cep63, Cep95, Cggbp1, Chat, Chd1, Chd4, Chd9, Chmp4b, Chordc1, Clca1, Clca4a, Clca4b, Clec11a, Cnot12, Cnot9, Cnr1, Coasy, Cog7,
Col1a2, Col4a4, Col4a5, Corin, Cox7a2l, Cp, Cped1, Cpn1, Creb3l2, Creb5, Crlf3, Csmd1, Csnk2a2, Cthrc1, Ctnnbl1, Cuedc2, Cwc25, Cwf19l1, Cybb, Cyp24a1, Cyp3a11, Cyp3a13, Cyp3a16, Cyp3a25, Cyp3a41a,
Cyp3a41b, Cyp3a44, Cyp3a57, Cyp3a59, Cyrib, Dact2, Dbf4, Dbn1, Dcaf8l, Dcn, Dcp2, Dctn2, Ddah1, Ddah2, Ddx27, Ddx39b, Ddx42, Ddx47, Defb14, Dennd4c, Dhx34, Dhx38, Dip2b, Dip2c, Dixdc1,
Dlg3, Dmd, Dmxl1, Dmxl2, Dnah1, Dnah12, Dnaja1, Dnaja4, Dnajb6, Dnajc6, Dnase1l1, Donson, Dppa2, Drc11, Drc2, Dtna, Efl1, Eif4h, Elac2, Elf2, Emc9, Emsy, Enox2, Ephb6, Evx2,
Exoc6, Exosc4, Fam174a, Fam186b, Fam72a, Fancl, Fat3, Fbxl9, Fermt1, Fh1, Fhl5, Filip1, Fscb, Fshr, Fsip2, Gabarapl2, Gc, Gdap2, Gdnf, Gfod1, Ghr, Gins3, Gjd4, Gmnn, Gon4l,
Gpatch1, Gpm6b, Gpr157, Grip1, Grm1, Gstcd, Gtf2ird1, Gtf2ird2, H2-Eb2, Helb, Herc4, Hmgcl, Hnrnpa3, Hnrnph1, Hnrnph3, Hspa1a, Hspa1b, Hus1, Huwe1, Hycc2, Hypk, Iapp, Iars2, Icam2, Inf2,
Ino80, Ino80d, Inpp4b, Ipo5, Irgq, Ivns1abp, Kank4, Kansl1l, Kash5, Kbtbd3, Kcnt2, Kctd2, Kctd3, Kdm1b, Kdm5a, Kitl, Kpna2, Krtap1-5, Lcp1, Lenep, Lif, Limch1, Lin54, Lin7c, Lipk,
Lpar3, Lrrc37a, Lrrk2, Lsm14a, Lsm5, Lsmem1, Macrod2, Mafg, Maged2, Magee1, Malrd1, Map3k7, Mapk7, Maskbp3, Mbd5, Mdm4, Mecom, Meis3, Men1, Metrnl, Mfap1a, Mfap1b, Mipol1, Mknk2, Mmp1a,
Mmp1b, Mon1b, Mpp4, Mpv17l, Mroh9, Mrpl2, Msln, Mtcl1, Myb, Mybpc1, Myf6, Myo1b, Myo7b, Myo9a, Myocd, Myom3, Naa25, Naglu, Napb, Ncbp2as2, Neb, Nfya, Nfyc, Nkrf, Nox4,
Npffr1, Nphp1, Nudt15, Nufip2, Nup50, Nup50l, Nup58, Onecut1, Or10g7, Or10g9, Or10g9b, Or2ag1, Or2ag12, Or2ag13, Or2ag15, Or2ag16, Or2ag17, Or2ag18, Or2ag19, Or2ag1b, Or2ag2, Or2ag20, Or2ag2b, Or4d11, Or5w12,
Or5w13, Or5w14, Or5w15, Or5w16, Or5w17, Or5w19, Or5w20, Or6c1, Or6c1b, Or6c75, Orc6, Otud4, Otulin, Pcgf6, Pclo, Pcm1, Pde4d, Pde8a, Pdp1, Peli2, Pfkfb1, Phf20l1, Phf24, Piga, Pik3ap1,
Pik3c3, Pip5k1a, Pip5k1b, Pirt, Piwil2, Pkd1l2, Plcl2, Plekhg3, Plxna1, Polq, Ppil4, Ppp2r2c, Ppp4r3a, Ppp6r1, Ppp6r3, Prmt7, Prmt9, Prpf38a, Prps2, Psd3, Pspc1, Ptpn12, Ptpn2, Ptpn3, Ptprr,
Pum2, Qtrt2, R3hdm2, Rab3d, Ralgapa1, Ralgapb, Rapgef6, Rasa2, Rbbp8, Rbm14, Rbm39, Rbm4, Rc3h1, Rcl1, Retreg3, Rnf114, Rnf133, Rnf19a, Rnf43, Rnf8, Robo2, Rpf2, Rpia, Rprd1a, Rps6kb1,
Rsrc2, Rtf2, Rubcn, Rufy3, Rundc3b, Safb, Sag, Scamp2, Scaper, Scly, Scn2a, Sdr16c5, Sec16b, Selenbp1, Selenbp2, Sema4b, Sema5b, Senp5, Serpinb10, Serpinb2, Sesn1, Setd1b, Setd5, Sfpq, Sfrp4,
Sftpd, Sh2b3, Sh3gl2, Sinhcaf, Sipa1l2, Sirpa, Sirpb1a, Sirpb1b, Sirpb1c, Skil, Sla2, Slc10a5, Slc22a15, Slc23a1, Slc24a2, Slc25a26, Slc3a1, Slc49a3, Slc60a2a, Slc60a2b, Slc60a2c, Slc6a2, Slc7a6os, Slc7a9, Sltm,
Smarca1, Smg1, Smim8, Snhg4, Snx10, Snx25, Sorbs1, Sos1, Spast, Spdya, Spen, Srbd1, Srgap3, Srsf1, Srsf12, Ssu2, Stat6, Stip1, Stmp1, Sult3a1, Sult3a2, Sult5a1, Supt6, Supt7l, Syne1,
Syne2, Synpo2l, Syt11, Syt5, Tacc1, Taf1d, Taf7l, Taf7l2, Tasor2, Tbc1d1, Tbc1d8b, Tdg, Tdrd7, Tet2, Thpo, Timd4, Tjp2, Tle3, Tlk1, Tmem120b, Tmem191, Tmem208, Tmem212, Tmem81, Tmem98,
Tmod1, Tnfaip6, Tnp2, Tnpo1, Tra2a, Tra2b, Trim2, Trp53, Trpc3, Tsc22d2, Tslp, Tspan1, Tssk4, Ttc3, Ttf2, Ttll4, Tubgcp2, Tvp23b, Txk, Txnip, U2af1, Uba6, Ubr1, Ubr4, Ufsp2,
Uros, Usp42, Utp11, Vcpkmt, Vill, Wdr73, Wfdc3, Wnt2b, Yars1, Yipf7, Zbtb21, Zbtb35, Zcchc8, Zfp106, Zfp207, Zfp317, Zfp579, Zfp78, Zfp839, Zfr, Zfy1, Zfy2
